cell tip (GO:0051286)
Mus musculus, miEAA, GO Annotations indirect mature

microRNAs (14):
mmu-miR-297a-5p mmu-miR-495-3p mmu-miR-362-5p mmu-miR-669b-5p mmu-miR-669f-3p mmu-miR-181a-5p mmu-let-7b-5p mmu-miR-1912-3p mmu-miR-5101 mmu-miR-149-5p mmu-miR-17-5p mmu-miR-758-3p mmu-miR-34b-5p mmu-miR-1192
